acsl4
Homo sapiens, Harmonizome dataset GeneRIF Biological Term Annotations

acyl-CoA synthetase long-chain family member 4. The protein encoded by this gene is an isozyme of the long-chain fatty-acid-coenzyme A ligase family. Although differing in substrate specificity, subcellular localization, and tissue distribution, all isozymes of this family convert free long-chain fatty acids into fatty acyl-CoA esters, and thereby play a key role in lipid biosynthesis and fatty acid degradation. This isozyme preferentially utilizes arachidonate as substrate. The absence of this enzyme may contribute to the mental retardation or Alport syndrome. Alternative splicing of this gene generates 2 transcript variants. [provided by RefSeq, Jul 2008] (NCBI Entrez Gene Database, 2182)

Set type: biological term
Association: gene-biological term associations from literature-supported statements describing functions of genes
Measurement: association by literature curation

Genes (7):
ASCL4 PTPN11 PTGS2 MIR205 DMD ALOX12 ACSL4
